microRNA set: mir-4798
Species: Homo sapiens
Database: miEAA, miRBase Family precursor

microRNAs (1):
- hsa-mir-4798
